# tRNA pseudouridine(31) synthase activity

Organism: Saccharomyces cerevisiae S288C
Source: Gene Ontology annotations
Aspect: molecular function
Evidence codes: IEA electronic annotation

Catalysis of the reaction: uridine(31) in tRNA = pseudouridine(31) in tRNA.

Genes annotated directly (1):
- PUS6 (pseudouridine synthase PUS6): enables, IEA

Identifier: GO:0160152
Parent terms: is a tRNA pseudouridine synthase activity
